GO term: tight junction organization
Species: Canis lupus familiaris
Database: Gene Ontology annotations
Description: A process that is carried out at the cellular level which results in the assembly, arrangement of constituent parts, or disassembly of a tight junction. A tight junction seals cells together in an epithelium in a way that prevents even small molecules from leaking from one side of the sheet to the other.
Identifier: GO:0120193
Synonyms: occluding cell junction organization; occluding junction organization
Parent terms: is a cell-cell junction organization
Child terms with annotated genes: tight junction assembly (25)
Aspect: biological process
Evidence codes: IBA biological aspect of ancestor; IEA electronic annotation

Genes annotated directly (1):
- CLDN19 (claudin 19): involved in, IBA

Genes annotated directly: involved in, IEA (4):
- CLDN18 (claudin 18)
- OCLN (occludin)
- CRB3 (crumbs cell polarity complex component 3)
- PLEC (plectin)

Further genes annotated to more specific terms (23):
- TBCD (tubulin folding cofactor D)
- CLDN3 (claudin 3)
- TJP1 (tight junction protein 1)
- CLDN5 (claudin 5)
- CLDN1 (claudin 1)
- PATJ (PATJ crumbs cell polarity complex component)
- OCEL1 (occludin/ELL domain containing 1)
- PECAM1 (platelet and endothelial cell adhesion molecule 1)
- ECT2 (epithelial cell transforming 2)
- DLG1 (discs large MAGUK scaffold protein 1)
- POF1B (POF1B actin binding protein)
- CLDN6 (claudin 6)
- CLDN9 (claudin 9)
- MPDZ (multiple PDZ domain crumbs cell polarity complex component)
- ESAM (endothelial cell adhesion molecule)
- DSG3 (desmoglein 3)
- LSR (lipolysis stimulated lipoprotein receptor)
- ILDR1 (immunoglobulin like domain containing receptor 1)
- CDH5 (cadherin 5)
- CTNNB1 (catenin beta 1)
- MARVELD2 (MARVEL domain containing 2)
- CLDN11 (claudin 11)
- RAB13 (RAB13, member RAS oncogene family)
